microRNA set: Slc35e2
Species: Mus musculus
Database: miEAA, miRTarBase mature

microRNAs (28):
mmu-miR-10a-5p, mmu-miR-34b-5p, mmu-miR-24-3p, mmu-miR-339-5p, mmu-miR-34c-5p, mmu-miR-706, mmu-miR-709, mmu-miR-449c-5p, mmu-miR-1195, mmu-miR-431-5p, mmu-miR-694, mmu-miR-34a-5p, mmu-miR-3082-5p, mmu-miR-1946a, mmu-miR-665-3p, mmu-miR-1946b, mmu-miR-425-5p, mmu-miR-149-5p, mmu-miR-10b-5p, mmu-miR-15a-5p, mmu-miR-804, mmu-miR-1199-5p, mmu-miR-449b, mmu-miR-26a-5p, mmu-miR-449a-5p,
mmu-miR-876-5p, mmu-miR-669e-5p, mmu-miR-3089-5p
